Hereditary motor and sensory neuropathy type 5 ORPHA:64751
Homo sapiens, Enrichr library Orphanet Augmented 2021

Set type: genes associated with a disease
Resource: http://www.orphadata.org/

Genes (101):
ACADVL, ACO2, ACTR1A, AGPAT1, ALDOA, ALKBH5, AP2A1, AP2M1, AP3D1, ATG9A, ATP2A2, ATP5F1B, B4GALT2, BAG6, BLTP2, BSG, CLUH, COPA, COPG1, COQ9, CPTP, CS, DAG1, DAPK3, DCTN1,
DDB1, DGCR2, DLST, EEF2, EIF4H, ESRRA, FAM168B, FXR2, GANAB, GBF1, GLYR1, GORASP1, GOT2, HDGF, HDLBP, HIRA, ILRUN, INPP5A, IPO13, KCTD2, KIF1C, KLHDC3, MAST2, MFN2, MGAT4B,
NCKIPSD, NDST1, NDUFS2, NDUFV1, NELFB, NEURL4, NFE2L1, NOMO1, NPLOC4, OGDH, PINK1, PLEKHM2, POLDIP2, PPP2R5D, PRPF8, PSMD3, PYGB, RAB1B, RCC1L, RNF123, RNF40, SCYL1, SDHA, SEC24C, SENP3,
SGTA, SH3BP5L, SMG5, STRN4, TAOK2, TBC1D13, TMEM63B, TOMM40L, TUBB4B, UBA1, UBAC1, UBE2M, UBE3C, UBE4B, UBQLN4, UPF1, UQCRC1, USP19, USP22, USP5, VCP, XPO7, YKT6, YWHAG, ZDHHC5,
ZNF768
